# hsa-miR-4671-5p

Organism: Homo sapiens
Source: Enrichr library TargetScan microRNA 2017
Set type: predicted targets of a microRNA
Resource: http://www.targetscan.org/

Genes (570):
BNIP2 TMED10 ADAM22 TMTC1 KREMEN1 RHOU REXO4 MTR RPP14 RNF213 MMP28 RCAN1 ZNF652 IDH3A PXT1 COMMD4 PNMA8A TRRAP TNFSF12-TNFSF13 GNG12 PDXK GPR161 EPB41L4B CBR3 PSMG4
KLHL5 RBM4 TMEM201 RGL1 S1PR3 LCE5A ZNF784 SCN1A CYP1B1 MAPT CHRNA4 DTX1 HOXB9 SLC39A3 MID2 ZNF26 KCNQ4 MICAL3 ATXN1 PPP6C DZIP1 FOXI2 LIFR ACSM5 ARHGAP6
G6PC1 CNOT6L RNF216 SOX6 TTC33 IFITM10 CASKIN2 BACH1 BRD3 BCL3 OR11A1 LDLR DOCK9 PRKCD SMG1 ZC3H14 NFATC1 IGFL3 DDX52 EHD4 NCBP3 H2AX F13B FPR3 CLPTM1L
APOOL CD79B TTC23 SLC22A12 ADGRL1 SPRR2A AHI1 ZBTB4 ABL2 GLIS2 SLC11A2 ODAD3 RBM8A INSYN2A GPX3 ABLIM2 GORASP2 RSAD1 VASH2 SPRR3 GSPT2 HCRT SEMA4F SUFU TRAK1
SP5 MPV17L RERE SPRN XIAP RXRB NR3C2 SACM1L SNX30 PRDM12 RAN FKRP SLC17A5 NKAIN2 CCDC122 RNF40 BDH1 RAD52 TMPRSS13 NLGN2 INO80 TNIK ACP2 FOSL2 ITIH2
UBE4B TRIM31 SACK1H KIF3C SHISAL1 IRAK3 HNRNPA1 C2orf72 ZNF850 SH3TC2 DGLUCY NKX2-3 SLC39A11 ZNF341 RTN1 AGAP3 RNF26 SLC38A10 RRP15 KCNJ2 KCTD2 ARL17A CEP44 FAHD1 TSKU
NOG SCAI MCMBP CBL SIX6 FRMD4B SKI SHOX NF2 GAB1 TNFRSF11A TMEM229B PPP2R1B TRIM9 ADIPOR2 PRKCA ASPNAT BTBD9 ZRANB1 ARHGEF12 RGS5 MTURN CDK14 TSPAN17 CELF2
SEMA5A PRRG2 SRGAP2 VPS53 ALX4 CC2D1B IRX1 GJA3 MACC1 YPEL2 MAGEA5P NKAIN1 SGIP1 ENC1 RS1 CDK5R1 CHRNG ATP5F1D TBL1X SPOP PRICKLE2 DPY19L1 IFIT2 MOB3A MTSS2
PDE12 MTCL1 TMEM91 EHD3 SGTB DNAJC27 RPAP3 ZXDA PLA2G2F CDC42BPB SLC7A14 OPRK1 ING4 GPC1 SFT2D3 PAX5 EFNB1 SPTBN5 TMPRSS6 SH2D5 HELZ LIMA1 SPINK5 PRTG KIRREL1
MOCS3 PTCD3 CEP164 AQP4 CSPG4 METTL16 OTX1 SLC23A1 TMEM163 AIF1L DISC1 GAB2 DTL HIF1AN DEXI PCNX3 CLEC4F ARFGAP1 COA5 BNC2 VEZT CUEDC1 DENND11 TELO2 PRPF40A
F11R PSD3 ATG9B BRINP1 TMCC3 SLC6A6 NICN1 AHR GPR12 ARL4C C1QTNF3 OR52L1 JPH2 RASL12 ENDOV MIDN MYOF IGFBP3 UMPS TIMM13 CYP7A1 C19orf12 CDH3 CCT5 SAMD12
VAT1L TRAM1L1 KDSR HMGB3 PRRC2C CHST6 COMMD10 ETF1 TMSB15A SOS1 TMEM250 TRARG1 AP1B1 PODXL2 PLBD2 BATF2 MRPL51 ADAMTSL1 NAV2 GRIP2 SYNGR3 SIX2 EPHA2 MECP2 SLA2
FBRS MTRF1L CA2 DMWD ZNF697 HUNK CAV3 DDHD1 ZSCAN26 EYA2 FGF4 MSC PTGDR2 PTPRD HOXA10 CSAG2 CRACD RNFT2 PLB1 PPP1R3D LRPPRC NOLC1 EPB41 TMED7-TICAM2 PACSIN1
MOB3B AEBP2 GLYR1 GFI1 TADA1 IRAK1 TRANK1 ELFN1 CRTC1 KHK FAM174B HNRNPH2 BAK1 REXO1 TMEM50A JMJD6 CDC42SE2 BTBD7 SYTL5 SPSB4 RIMS4 STXBP4 LSS YTHDF3 DOK3
KIR3DL1 UBN2 CXCR5 SLC7A1 ATG2B KCNK3 ZFYVE1 MEN1 ECPAS NCLN CNP NLN EML4 TTBK1 TNFSF13 ST3GAL2 IQSEC2 SPSB1 IKZF1 DNAJA3 ZNF275 DCTN5 APLP2 NPAS3 TLK2
TFAP2B UBR7 SP8 CHRFAM7A SLC9A8 GRAPL MTMR2 KLHL2 PDK1 PAIP2B RPL36A-HNRNPH2 RNLS AMZ1 RIC1 MARF1 PCDH7 SRP68 RETREG3 NECTIN4 SGSH REEP6 PTMA PAG1 GPR26 CDH4
POLR2K EFNA2 RPS6KA3 COMMD2 CIT ETV6 CUL2 TBC1D26 TNPO2 GGA2 HOXB13 AP4M1 CDC42SE1 KLF12 CD209 KCNJ13 HOXD11 MMP24 PTGIR PMAIP1 CYTH2 PKNOX1 PSAPL1 PI4K2A NECAB2
ADH6 LYSMD4 OSER1 TANK TAOK2 SOX21 UBE2L3 FBXO46 RNF166 SPRY4 TICAM2 NOP10 VAMP1 ENAH NACC2 ZNF488 ARTN ZFC3H1 HOXC13 PRRC2B TOLLIP DDB1 SH3BP2 MSI2 SLAMF6
SERPINA1 HOXB5 TNFAIP2 CITED2 RIMOC1 EGF PSTPIP1 VDR KCTD4 PLIN4 IL18BP NANOS1 MAP4 LARGE1 HK2 SLC48A1 SCUBE1 TP53INP2 DGKZ SPRR2D SDK1 KLK2 H2AJ COMMD6 SENP6
SLC34A1 CSAG3 ZBTB40 DET1 TMEM209 TGOLN2 KDM4B PTPN2 PTPRS TPCN1 CLIC6 HMGA2 PRMT2 TNKS TRMT5 PLEKHH1 FRMD4A ZMAT4 JMY CRX EEF2K RCC2 DENND5B PRKCE MAPK14
GAL CLCN2 TMEM80 CLDN5 CISD2 SERTAD3 CDC42EP4 PTPN14 DDX17 LMNB2 IRF4 TIMM10B VTI1A NOTUM HSH2D KNG1 PRELP DESI1 BEAN1 IL33R EPHA3 CBX5 SFXN5 CSNK1D MKI67
MBTPS2 USP22 NAA38 MPRIP DRAM1 DUSP18 FAM89B UBXN7 RXRA ELOVL4 FUT6 CA12 CSRNP2 LHX3 MLLT1 KCNAB2 CHRNA7 RAD18 TRIM40 PTCH2 ST3GAL3 AGER LIMS2 NRG2 VGLL3
CTDSP2 RMI2 TULP4 PTPRT PIP4K2B PHETA2 YWHAQ GFRA1 TBL2 GSK3B PTK2B ZBED1 CACNA2D4 PLD1 TRIM25 VSIG10 XK FAM76A KDM2B GPR39
